Relations of Homo sapiens DANCR in curated interaction databases, through Pathway Commons

DANCR interacts with AGO2 (BioGRID) [PMID 31805275, 31868085]; ASXL2 (BioGRID) [PMID 31863900]; CDK1 (BioGRID) [PMID 27716745]; EZH2 (BioGRID) [PMID 27716745, 33293663]; FOXO1 (BioGRID) [PMID 29338713, 31894487]; HNRNPA1 (BioGRID) [PMID 31868085]; KAT6A (BioGRID) [PMID 31863900]; TRIM25 (BioGRID) [PMID 29117863].